ML068 Analog
Homo sapiens, Probes & Drugs

Targets (4):
- FFP: biochemical pActivity 4.4
- TGR: biochemical pActivity 4.3
- FBXO3 (F-box protein 3): biochemical pActivity 4.65
- KDM4E (lysine demethylase 4E): biochemical pActivity 4.6
